Disease: Ventricular Dysfunction, Left
Species: Homo sapiens
Database: Comparative Toxicogenomics Database
Identifier: MESH:D018487

Therapeutic target genes (19):
- ADCY5 (adenylate cyclase 5): PMID 25193472
- AKT1 (AKT serine/threonine kinase 1): PMID 39477182
- ATP2A2 (ATPase sarcoplasmic/endoplasmic reticulum Ca2+ transporting 2): PMID 21217071
- CAST (calpastatin): PMID 34365571
- CSF3 (colony stimulating factor 3): PMID 12926135, 17334414
- CXCL12 (C-X-C motif chemokine ligand 12): PMID 34310909
- DKK3 (dickkopf Wnt signaling pathway inhibitor 3): PMID 40262053
- FNDC5 (fibronectin type III domain containing 5): PMID 30703374
- INS (insulin): PMID 11872684
- INS1: PMID 29682576
- ITLN1 (intelectin 1): PMID 23555749
- LINC01588 (long independently transcribed non-coding RNA 1588): PMID 35258167
- MIR125B2 (microRNA 125b-2): PMID 29122578
- MIR141 (microRNA 141): PMID 34289745
- MIR761 (microRNA 761): PMID 23867156
- NFE2L2 (NFE2 like bZIP transcription factor 2): PMID 29353218, 40885409
- PIK3CA (phosphatidylinositol-4,5-bisphosphate 3-kinase catalytic subunit alpha): PMID 31025080
- PLAT (plasminogen activator, tissue type): PMID 8763515
- SIRT6 (sirtuin 6): PMID 34713381

Marker or mechanism genes (28):
- ADRB2 (adrenoceptor beta 2): PMID 25193472
- AGT (angiotensinogen): PMID 24688123, 29353218, 30703374
- ATM (ATM serine/threonine kinase): PMID 24358288
- ATP1A3 (ATPase Na+/K+ transporting subunit alpha 3): PMID 18418421
- CSF3 (colony stimulating factor 3): PMID 12926135, 17334414
- CTNNB1 (catenin beta 1): PMID 29394407
- EPHX2 (epoxide hydrolase 2): PMID 19834332
- FAS (Fas cell surface death receptor): PMID 11809923
- IDH2 (isocitrate dehydrogenase (NADP(+)) 2): PMID 27469509
- IGF2R (insulin like growth factor 2 receptor): PMID 36462176
- IL6 (interleukin 6): PMID 16286589
- LEPR (leptin receptor): PMID 35235096, 40753433
- METTL14 (methyltransferase 14, N6-adenosine-methyltransferase non-catalytic subunit): PMID 34648132
- MFF (mitochondrial fission factor): PMID 23867156
- MYH6 (myosin heavy chain 6): PMID 31078745
- NFE2L2 (NFE2 like bZIP transcription factor 2): PMID 29353218, 40885409
- NPPB (natriuretic peptide B): PMID 16689991
- NR3C2 (nuclear receptor subfamily 3 group C member 2): PMID 21321305
- PLN (phospholamban): PMID 14991071
- PLPP3 (phospholipid phosphatase 3): PMID 28982073
- PNPLA2 (patatin like domain 2, triacylglycerol lipase): PMID 35218467
- PRKAA2 (protein kinase AMP-activated catalytic subunit alpha 2): PMID 29753072
- RAC1 (Rac family small GTPase 1): PMID 28710503
- SIRT1 (sirtuin 1): PMID 37030624
- SOD2 (superoxide dismutase 2): PMID 19293248
- TLR4 (toll like receptor 4): PMID 27442881
- TNNT2 (troponin T2, cardiac type): PMID 14618274
- VDAC1 (voltage dependent anion channel 1): PMID 25488258
